# dilated cardiomyopathy 1JJ

Organism: Rattus norvegicus
Source: Rat Genome Database disease ontology annotations
Evidence codes: ISO sequence orthology

A dilated cardiomyopathy that has material basis in mutation in the LAMA4 gene on chromosome 6q21.

Genes annotated directly (1):
- Lama4 (laminin subunit alpha 4): ISO from OMIM; ISO from ClinVar PMID:16199547

Identifier: DOID:0110438
Synonyms: CMD1JJ; LAMA4-RELATED CONDITION
Parent terms: is a autosomal dominant disease; is a dilated cardiomyopathy
